Organism: Candida dubliniensis CD36
Source: Gene Ontology annotations
Aspect: biological process
Evidence codes: IEA electronic annotation

Genes annotated directly (1):
- KEX2 (kexin): acts upstream of or within, IEA

GO term: protein autoprocessing
Processing which a protein carries out itself. This involves actions such as the autolytic removal of residues to generate the mature form of the protein.
Identifier: GO:0016540
Parent terms: is a protein processing
